interleukin-11 receptor activity
Mus musculus, Gene Ontology annotations

Combining with interleukin-11 and transmitting the signal from one side of the membrane to the other to initiate a change in cell activity.

Identifier: GO:0004921
Synonyms: IL-11 receptor activity; IL-11R
Parent terms: is a cytokine receptor activity
Aspect: molecular function
Evidence codes: IBA biological aspect of ancestor; IDA direct assay; ISO sequence orthology

Genes annotated directly (5):
- Il11ra1 (interleukin 11 receptor subunit alpha 1): enables, IDA (occurs in pro-B cell) PMID:7957045; IBA; ISO
- Il6st (interleukin 6 signal transducer): contributes to, IDA (occurs in pro-B cell) PMID:7957045
- Cntfr (ciliary neurotrophic factor receptor): enables, IBA
- Il6ra (interleukin 6 receptor, alpha): enables, IBA
- Il11ra2 (interleukin 11 receptor subunit alpha 2): enables, IBA; ISO
